Organism: Homo sapiens
Source: DGIdb

Targets (10):
- UGT1A5 (UDP glucuronosyltransferase family 1 member A5): NCI
- PIK3CG (phosphatidylinositol-4,5-bisphosphate 3-kinase catalytic subunit gamma): NCI
- ESR2 (estrogen receptor 2): agonist; GuideToPharmacology
- AR (androgen receptor): DTC
- SLCO1B1 (solute carrier organic anion transporter family member 1B1): PharmGKB
- ESR1 (estrogen receptor 1): agonist; ChEMBL, DTC, GuideToPharmacology, TEND, TTD, TdgClinicalTrial
- MYC (MYC proto-oncogene, bHLH transcription factor): NCI
- STS (steroid sulfatase): NCI
- AKR1C1 (aldo-keto reductase family 1 member C1): NCI
- TARDBP (TAR DNA binding protein): DTC

Compound: ESTRONE
